# Antley-Bixler syndrome with genital anomaly and disorder of steroidogenesis

Organism: Homo sapiens
Source: Orphanet rare diseases and associated genes

Associated genes (1):
- POR (cytochrome p450 oxidoreductase): disease-causing germline mutation(s) (loss of function), PMID:15483095

Identifier: ORPHA:63269
Parent terms: is a Antley-Bixler syndrome; is a 46,XX difference of sex development induced by fetal androgens excess; is a 46,XY difference of sex development due to adrenal and testicular steroidogenesis defect; is a Congenital adrenal hyperplasia
